# Neutrophil, Kidney

Organism: Mus musculus
Source: CellMarker 2.0
Tissue: Kidney
Condition: normal

Marker genes (125):
- Ube2b (ubiquitin-conjugating enzyme E2B): single-cell sequencing (PMID 29622724)
- Anxa1 (annexin A1): single-cell sequencing (PMID 29622724)
- Glrx (glutaredoxin): single-cell sequencing (PMID 29622724)
- Csrp3 (cysteine and glycine-rich protein 3): single-cell sequencing (PMID 29622724)
- Ptp4a1 (protein tyrosine phosphatase 4a1): single-cell sequencing (PMID 29622724)
- Adam8 (a disintegrin and metallopeptidase domain 8): single-cell sequencing (PMID 29622724)
- Lilrb4b (leukocyte immunoglobulin-like receptor, subfamily B, member 4B): reported as Lilr4b; single-cell sequencing (PMID 29622724)
- Pygl (liver glycogen phosphorylase): single-cell sequencing (PMID 29622724)
- Srgn (serglycin): single-cell sequencing (PMID 29622724)
- Hdc (histidine decarboxylase): single-cell sequencing (PMID 29622724)
- G0s2 (G0/G1 switch gene 2): single-cell sequencing (PMID 29622724)
- Txn1 (thioredoxin 1): single-cell sequencing (PMID 29622724)
- Ccr1 (C-C motif chemokine receptor 1): single-cell sequencing (PMID 29622724)
- Trem1 (triggering receptor expressed on myeloid cells 1): single-cell sequencing (PMID 29622724)
- Slc16a3 (solute carrier family 16 (monocarboxylic acid transporters), member 3): single-cell sequencing (PMID 29622724)
- S100a9 (S100 calcium binding protein A9 (calgranulin B)): experiment (PMID 32978267)
- Stk17b (serine/threonine kinase 17b (apoptosis-inducing)): single-cell sequencing (PMID 29622724)
- Grina (glutamate receptor, ionotropic, N-methyl D-aspartate-associated protein 1 (glutamate binding)): single-cell sequencing (PMID 29622724)
- Cd300ld (CD300 molecule like family member d): single-cell sequencing (PMID 29622724)
- Rassf3 (Ras association (RalGDS/AF-6) domain family member 3): single-cell sequencing (PMID 29622724)
- Plp2 (proteolipid protein 2): single-cell sequencing (PMID 29622724)
- Asprv1 (aspartic peptidase, retroviral-like 1): single-cell sequencing (PMID 29622724)
- Msrb1 (methionine sulfoxide reductase B1): single-cell sequencing (PMID 29622724)
- Gsr (glutathione reductase): single-cell sequencing (PMID 29622724)
- Pilrb2 (paired immunoglobin-like type 2 receptor beta 2): single-cell sequencing (PMID 29622724)
- Chi3l1 (chitinase 3 like 1): single-cell sequencing (PMID 29622724)
- Elp1 (elongator complex protein 1): reported as Ikbkap; single-cell sequencing (PMID 29622724)
- Ptgs2 (prostaglandin-endoperoxide synthase 2): single-cell sequencing (PMID 29622724)
- Rgs2 (regulator of G-protein signaling 2): single-cell sequencing (PMID 29622724)
- 2310001H17Rik (RIKEN cDNA 2310001H17 gene): single-cell sequencing (PMID 29622724)
- Cstdc4 (cystatin domain containing 4): reported as Gm5483; single-cell sequencing (PMID 29622724)
- Ifitm1 (interferon induced transmembrane protein 1): single-cell sequencing (PMID 29622724)
- Alox5ap (arachidonate 5-lipoxygenase activating protein): single-cell sequencing (PMID 29622724)
- Ccl3 (C-C motif chemokine ligand 3): single-cell sequencing (PMID 29622724)
- Osm (oncostatin M): single-cell sequencing (PMID 29622724)
- Pnkp (polynucleotide kinase 3'- phosphatase): single-cell sequencing (PMID 29622724)
- Slfn1 (schlafen 1): single-cell sequencing (PMID 29622724)
- Oas3 (2'-5' oligoadenylate synthetase 3): single-cell sequencing (PMID 29622724)
- Mmp8 (matrix metallopeptidase 8): single-cell sequencing (PMID 29622724)
- Adipor1 (adiponectin receptor 1): single-cell sequencing (PMID 29622724)
- Il1b (interleukin 1 beta): single-cell sequencing (PMID 29622724)
- Cxcl2 (C-X-C motif chemokine ligand 2): single-cell sequencing (PMID 29622724)
- Taldo1 (transaldolase 1): single-cell sequencing (PMID 29622724)
- Glipr2 (GLI pathogenesis-related 2): single-cell sequencing (PMID 29622724)
- Junb (jun B proto-oncogene, AP-1 transcription factor subunit): single-cell sequencing (PMID 29622724)
- Abtb1 (ankyrin repeat and BTB domain containing 1): single-cell sequencing (PMID 29622724)
- S100a6 (S100 calcium binding protein A6 (calcyclin)): single-cell sequencing (PMID 29622724)
- Mxd1 (MAX dimerization protein 1): single-cell sequencing (PMID 29622724)
- Ly6g (lymphocyte antigen 6 family member G): experiment (PMID 34367152); single-cell sequencing (PMID 29622724)
- Slc7a11 (solute carrier family 7 (cationic amino acid transporter, y+ system), member 11): single-cell sequencing (PMID 29622724)
- Card19 (caspase recruitment domain family, member 19): single-cell sequencing (PMID 29622724)
- Litaf (LPS-induced TN factor): single-cell sequencing (PMID 29622724)
- Cd300lf (CD300 molecule like family member F): single-cell sequencing (PMID 29622724)
- S100a11 (S100 calcium binding protein A11): single-cell sequencing (PMID 29622724)
- Eif4ebp1 (eukaryotic translation initiation factor 4E binding protein 1): single-cell sequencing (PMID 29622724)
- Trim30b (tripartite motif-containing 30B): single-cell sequencing (PMID 29622724)
- Clec4e (C-type lectin domain family 4, member e): single-cell sequencing (PMID 29622724)
- Cd177 (CD177 antigen): single-cell sequencing (PMID 29622724)
- R3hdm4 (R3H domain containing 4): single-cell sequencing (PMID 29622724)
- Fos (Fos proto-oncogene, AP-1 transcription factor subunit): single-cell sequencing (PMID 29622724)
- Ngp (neutrophilic granule protein): single-cell sequencing (PMID 29622724)
- Clec4d (C-type lectin domain family 4, member d): single-cell sequencing (PMID 29622724)
- Rnf144a (ring finger protein 144A): single-cell sequencing (PMID 29622724)
- Cxcr2 (C-X-C motif chemokine receptor 2): single-cell sequencing (PMID 29622724)
- Tpd52 (tumor protein D52): single-cell sequencing (PMID 29622724)
- Il17ra (interleukin 17 receptor A): single-cell sequencing (PMID 29622724)
- Riok3 (RIO kinase 3): single-cell sequencing (PMID 29622724)
- Ccrl2 (C-C motif chemokine receptor-like 2): single-cell sequencing (PMID 29622724)
- Bst1 (bone marrow stromal cell antigen 1): single-cell sequencing (PMID 29622724)
- Gm5150 (predicted gene 5150): single-cell sequencing (PMID 29622724)
- Map1lc3b (microtubule-associated protein 1 light chain 3 beta): single-cell sequencing (PMID 29622724)
- Jaml (junction adhesion molecule like): reported as Amica1; single-cell sequencing (PMID 29622724)
- Rab5if (RAB5 interacting factor): reported as 1110008F13Rik; single-cell sequencing (PMID 29622724)
- Zyx (zyxin): single-cell sequencing (PMID 29622724)
- Cyp4f18 (cytochrome P450, family 4, subfamily f, polypeptide 18): single-cell sequencing (PMID 29622724)
- Ccl6 (C-C motif chemokine ligand 6): single-cell sequencing (PMID 29622724)
- Sorl1 (sortilin-related receptor, LDLR class A repeats-containing): single-cell sequencing (PMID 29622724)
- Wfdc21 (WAP four-disulfide core domain 21): single-cell sequencing (PMID 29622724)
- 1600010M07Rik (RIKEN cDNA 1600010M07 gene): single-cell sequencing (PMID 29622724)
- Slfn4 (schlafen 4): single-cell sequencing (PMID 29622724)
- Il1r2 (interleukin 1 receptor, type II): single-cell sequencing (PMID 29622724)
- Hp (haptoglobin): single-cell sequencing (PMID 29622724)
- Stfa2l1 (stefin A2 like 1): single-cell sequencing (PMID 29622724)
- Mmp9 (matrix metallopeptidase 9): single-cell sequencing (PMID 29622724)
- Retnlg (resistin like gamma): single-cell sequencing (PMID 29622724)
- Tyrobp (TYRO protein tyrosine kinase binding protein): single-cell sequencing (PMID 29622724)
- Mcl1 (myeloid cell leukemia sequence 1): single-cell sequencing (PMID 29622724)
- Cdk2ap2 (cyclin dependent kinase 2 associated protein 2): single-cell sequencing (PMID 29622724)
- Pgd (phosphogluconate dehydrogenase): single-cell sequencing (PMID 29622724)
- Pglyrp1 (peptidoglycan recognition protein 1): single-cell sequencing (PMID 29622724)
- Lrg1 (leucine-rich alpha-2-glycoprotein 1): single-cell sequencing (PMID 29622724)
- Mrgpra2b (MAS-related GPR, member A2B): single-cell sequencing (PMID 29622724)
- Zfp36 (zinc finger protein 36): single-cell sequencing (PMID 29622724)
- Arg2 (arginase type II): single-cell sequencing (PMID 29622724)
- Socs3 (suppressor of cytokine signaling 3): single-cell sequencing (PMID 29622724)
- Pilra (paired immunoglobin-like type 2 receptor alpha): single-cell sequencing (PMID 29622724)
- Fxyd5 (FXYD domain-containing ion transport regulator 5): single-cell sequencing (PMID 29622724)
- Mrpl33 (mitochondrial ribosomal protein L33): single-cell sequencing (PMID 29622724)
- Ccl9 (C-C motif chemokine ligand 9): single-cell sequencing (PMID 29622724)
- Wfdc17 (WAP four-disulfide core domain 17): single-cell sequencing (PMID 29622724)
- Mcemp1 (mast cell expressed membrane protein 1): single-cell sequencing (PMID 29622724)
- Gda (guanine deaminase): single-cell sequencing (PMID 29622724)
- Prr13 (proline rich 13): single-cell sequencing (PMID 29622724)
- Ly6b (lymphocyte antigen 6 family member B): experiment (PMID 32376805)
- Il36a (interleukin 36A): reported as Il1f9; single-cell sequencing (PMID 29622724)
- Rara (retinoic acid receptor, alpha): single-cell sequencing (PMID 29622724)
- H2-Q10 (histocompatibility 2, Q region locus 10): single-cell sequencing (PMID 29622724)
- Rdh12 (retinol dehydrogenase 12): single-cell sequencing (PMID 29622724)
- Dusp1 (dual specificity phosphatase 1): single-cell sequencing (PMID 29622724)
- Dgat1 (diacylglycerol O-acyltransferase 1): single-cell sequencing (PMID 29622724)
- Dhrs7 (dehydrogenase/reductase 7): single-cell sequencing (PMID 29622724)
- Trem3 (triggering receptor expressed on myeloid cells 3): single-cell sequencing (PMID 29622724)
- Csf3r (colony stimulating factor 3 receptor): experiment (PMID 34367152); single-cell sequencing (PMID 29622724)
- C5ar1 (complement component 5a receptor 1): single-cell sequencing (PMID 29622724)
- Gmfg (glia maturation factor, gamma): single-cell sequencing (PMID 29622724)
- Mir223hg (Mir223 host gene): single-cell sequencing (PMID 29622724)
- Lcn2 (lipocalin 2): experiment (PMID 34367152); single-cell sequencing (PMID 29622724)
- Ier2 (immediate early response 2): single-cell sequencing (PMID 29622724)
- Btg2 (BTG anti-proliferation factor 2): single-cell sequencing (PMID 29622724)
- Ncf1 (neutrophil cytosolic factor 1): single-cell sequencing (PMID 29622724)
- S100a8 (S100 calcium binding protein A8 (calgranulin A)): experiment (PMID 32978267)
- Gdpd3 (glycerophosphodiester phosphodiesterase domain containing 3): single-cell sequencing (PMID 29622724)
- Cfp (complement factor properdin): single-cell sequencing (PMID 29622724)
- Coxfa4l3 (cytochrome c oxidase associated subunit FA4L3): single-cell sequencing (PMID 29622724)
- Hacd4 (3-hydroxyacyl-CoA dehydratase 4): single-cell sequencing (PMID 29622724)

Cell Ontology: CL:0000775
Papers: Single-cell transcriptomics of the mouse kidney reveals potential cellular targets of kidney disease. Science (New York, N.Y.) 2018 (PMID 29622724) | Signaling pathways predisposing to chronic kidney disease progression. JCI insight 2020 (PMID 32376805) | Kidney Single-Cell Atlas Reveals Myeloid Heterogeneity in Progression and Regression of Kidney Disease. Journal of the American Society of Nephrology : JASN 2020 (PMID 32978267) | Single-Cell RNA Sequencing Reveals the Immunological Profiles of Renal Allograft Rejection in Mice. Frontiers in immunology 2021 (PMID 34367152) | APOL1 risk variants in individuals of African genetic ancestry drive endothelial cell defects that exacerbate sepsis. Immunity 2021 (PMID 34715018) | A Comprehensive Immune Cell Atlas of Cystic Kidney Disease Reveals the Involvement of Adaptive Immune Cells in Injury-Mediated Cyst Progression in Mice. Journal of the American Society of Nephrology : JASN 2022 (PMID 35110364)
